RNA polymerase II C-terminal domain binding (GO:0099122)
Rattus norvegicus, miEAA, GO Annotations indirect mature

microRNAs (1):
rno-miR-9a-5p
